# metaphase chromosome alignment

Organism: Mus musculus
Source: Gene Ontology annotations
Aspect: biological process
Evidence codes: IBA biological aspect of ancestor; IEA electronic annotation; IMP mutant phenotype; ISO sequence orthology; ISS sequence or structural similarity

A chromosome localization process whereby chromosomes are positioned in a specific order and orientation at the metaphase plate (spindle equator), during chromosome segregation. This alignment ensures that each daughter cell will receive the correct number of chromosomes during cell division.

Genes annotated directly (9):
- Ndc80 (NDC80 kinetochore complex component): acts upstream of or within, ISO PMID:18940925 | involved in, ISS; ISO
- Kif2c (kinesin family member 2C): involved in, ISS; ISO
- Incenp (inner centromere protein): involved in, IBA
- Spice1 (spindle and centriole associated protein 1): involved in, IBA; IEA; ISO
- Meioc (meiosis specific with coiled-coil domain): involved in, IMP PMID:26742488
- Cenpq (centromere protein Q): involved in, ISS; IBA; IEA; ISO
- Cenpf (centromere protein F): involved in, IBA; IEA; ISO
- Cenpe (centromere protein E): involved in, ISS; ISO
- Asb7 (ankyrin repeat and SOCS box-containing 7): acts upstream of or within, IMP PMID:33251222

Genes annotated directly: involved in, ISS; IEA; ISO (4):
Kif2b, Trappc12, Kif22, Sack1d

Genes annotated directly: involved in, IEA; ISO (4):
- Gem (GTP binding protein overexpressed in skeletal muscle)
- Map1s (microtubule-associated protein 1S)
- Ska1 (spindle and kinetochore associated complex subunit 1)
- Ska3 (spindle and kinetochore associated complex subunit 3)

Further genes annotated to more specific terms (75):
- Abraxas1 (BRCA1 A complex subunit)
- Abraxas2 (BRISC complex subunit)
- Ankrd53 (ankyrin repeat domain 53)
- Arhgap33os (Rho GTPase activating protein 33, opposite strand)
- Aurkb (aurora kinase B)
- Becn1 (beclin 1, autophagy related)
- Brca2 (breast cancer 2, early onset)
- Bub3 (BUB3 mitotic checkpoint protein)
- Ccdc66 (coiled-coil domain containing 66)
- Ccnb1 (cyclin B1)
- Cdc23 (CDC23 cell division cycle 23)
- Cdca8 (cell division cycle associated 8)
- Cdt1 (chromatin licensing and DNA replication factor 1)
- Cenpa (centromere protein A)
- Cenpc1 (centromere protein C1)
- Cenpv (centromere protein V)
- Cep57 (centrosomal protein 57)
- Cep57l1 (centrosomal protein 57-like 1)
- Champ1 (chromosome alignment maintaining phosphoprotein 1)
- Chmp1a (charged multivesicular body protein 1A)
- Chmp1b (charged multivesicular body protein 1B)
- Chmp2a (charged multivesicular body protein 2A)
- Chmp2b (charged multivesicular body protein 2B)
- Chmp3 (charged multivesicular body protein 3)
- Chmp4c (charged multivesicular body protein 4C)
- Chmp5 (charged multivesicular body protein 5)
- Chmp6 (charged multivesicular body protein 6)
- Chmp7 (charged multivesicular body protein 7)
- Cul3 (cullin 3)
- Dctn2 (dynactin 2)
- Dsn1 (DSN1 homolog, MIS12 kinetochore complex component)
- Eml3 (echinoderm microtubule associated protein like 3)
- Eml4 (echinoderm microtubule associated protein like 4)
- H3f3c (H3 histone, family 3C)
- Kat2b (K(lysine) acetyltransferase 2B)
- Kat5 (K(lysine) acetyltransferase 5)
- Kif14 (kinesin family member 14)
- Kif18a (kinesin family member 18A)
- Kifc1 (kinesin family member C1)
- Kifc5b (kinesin family member C5B)
- Knl1 (kinetochore scaffold 1)
- Kpnb1 (karyopherin subunit beta 1)
- Mad1l1 (MAD1 mitotic arrest deficient 1-like 1)
- Mapre1 (microtubule-associated protein, RP/EB family, member 1)
- Mis12 (MIS12 kinetochore complex component)
- Mlh1 (mutL homolog 1)
- Nsl1 (NSL1, MIS12 kinetochore complex component)
- Nudc (nudC nuclear distribution protein)
- Nuf2 (NUF2, NDC80 kinetochore complex component)
- Nup62 (nucleoporin 62)
- Pibf1 (progesterone immunomodulatory binding factor 1)
- Pinx1 (PIN2/TERF1 interacting, telomerase inhibitor 1)
- Pmf1 (polyamine-modulated factor 1)
- Psrc1 (proline/serine-rich coiled-coil 1)
- Rab11a (RAB11A, member RAS oncogene family)
- Rab24 (RAB24, member RAS oncogene family)
- Rb1 (RB transcriptional corepressor 1)
- Rrs1 (ribosome biogenesis regulator 1)
- Seh1l (SEH1-like (S. cerevisiae)
- Septin1 (septin 1)
- Sgo1 (shugoshin 1)
- Sirt1 (sirtuin 1)
- Ska2 (spindle and kinetochore associated complex subunit 2)
- Snhg15 (small nucleolar RNA host gene 15)
- Spc24 (SPC24, NDC80 kinetochore complex component, homolog (S. cerevisiae))
- Spc25 (SPC25, NDC80 kinetochore complex component, homolog (S. cerevisiae))
- Spdl1 (spindle apparatus coiled-coil protein 1)
- Tex14 (testis expressed gene 14 intercellular bridge forming factor)
- Ttk (Ttk protein kinase)
- Vps4a (vacuolar protein sorting 4A)
- Vps4b (vacuolar protein sorting 4B)
- Wapl (WAPL cohesin release factor)
- Zfp207 (zinc finger protein 207)
- Zw10 (zw10 kinetochore protein)
- Zwint (ZW10 interactor)

Identifier: GO:0051310
Parent terms: is a chromosome localization; part of nuclear chromosome segregation
Child terms with annotated genes: mitotic metaphase chromosome alignment (58); attachment of spindle microtubules to kinetochore (39); meiotic metaphase chromosome alignment (6)
